Disease: Diffuse Palmoplantar Keratoderma
Species: Rattus norvegicus
Database: Rat Genome Database disease ontology annotations
Description: An autosomal dominant disorder characterized by a widely distributed, well-demarcated hyperkeratosis of the palms and soles. There is more than one genotypically distinct form, each of which is clinically similar but histologically distinguishable. Diffuse palmoplantar keratoderma is distinct from palmoplantar keratoderma (KERATODERMA, PALMOPLANTAR), as the former exhibits autosomal dominant inheritance and hyperhidrosis is frequently present.
Identifier: DOID:9002223
Synonyms: Diffuse keratosis palmoplantaris; Diffuse palmoplantar hyperkeratosis; Diffuse PPK; Keratosis Palmaris et Plantaris Familiaris; Thost Unna Syndrome; Tylosis
Parent terms: is a palmoplantar keratosis
Child terms with annotated genes: Nagashima-type palmoplantar keratosis (1); epidermolytic palmoplantar keratoderma (3); Bothnian type palmoplantar keratoderma (1)
Evidence codes: ISO sequence orthology

Genes annotated directly (3):
- Dsg1 (desmoglein 1): ISO from ClinVar PMID:25741868
- Aagab (alpha- and gamma-adaptin binding protein): ISO from ClinVar PMID:23448244
- Krt9 (keratin 9): ISO PMID:7512862

Further genes annotated to more specific terms (4):
- Aqp5 (aquaporin 5)
- Krt1 (keratin 1)
- Krt16 (keratin 16)
- Serpinb7 (serpin family B member 7)
